Organism: Danio rerio
Source: Alliance of Genome Resources curated wild-type expression (part 2 of 2)
Aspect: zebrafish anatomy

Genes expressed here, continued:
- dlgap1a: (Segmentation:26+ somites, RNA in situ); (Pharyngula:Prim-5, RNA in situ); 1 more
- tspan2a: (Segmentation:20-25 somites, RNA in situ); (Segmentation:26+ somites, RNA in situ); 1 more
- scn1ba: (Pharyngula:Prim-5, RNA in situ) PMID:17623064
- capn2l: (Segmentation:20-25 somites, RNA in situ); (Segmentation:26+ somites, RNA in situ); 1 more
- rab2a (RAB2A, member RAS oncogene family): (Pharyngula:Prim-5, RNA in situ); (Segmentation:26+ somites, RNA in situ); 1 more
- gas2l3: (Segmentation:14-19 somites, RNA in situ) PMID:25131197; (Segmentation:26+ somites, RNA in situ); 4 more
- slc16a3b: (Segmentation:20-25 somites, RNA in situ); (Segmentation:26+ somites, RNA in situ); 2 more
- kirrel2: (Segmentation:14-19 somites, RNA in situ); (Pharyngula:Prim-5, RNA in situ); 2 more
- pacsin3: (Segmentation:26+ somites, RNA in situ); (Pharyngula:Prim-5, RNA in situ); 1 more
- gpx1b: (Segmentation:20-25 somites, RNA in situ); (Segmentation:26+ somites, RNA in situ); 1 more
- iqgap2: (Pharyngula:Prim-5, RNA in situ) PMID:26286209
- plpp7a: (Segmentation:26+ somites, RNA in situ); (Segmentation:14-19 somites, RNA in situ); 2 more
- cgnb: (Segmentation:20-25 somites, RNA in situ); (Segmentation:26+ somites, RNA in situ); 1 more
- sncb: (Pharyngula:Prim-5, RNA in situ); (Segmentation:20-25 somites, RNA in situ); 2 more
- llgl2: (Pharyngula:Prim-5, RNA in situ); (Pharyngula:Prim-5, RNA in situ) PMID:23482490; 4 more
- sox9b: (Pharyngula:Prim-5, RNA in situ) PMID:19834066; (Segmentation:20-25 somites, RNA in situ) PMID:19834066
- irf7: (Segmentation:20-25 somites, RNA in situ); (Pharyngula:Prim-5, RNA in situ); 1 more
- irf6: (Pharyngula:Prim-5, RNA in situ) PMID:15939375; (Pharyngula:Prim-5, RNA in situ) PMID:19013452; 1 more
- hey1: (Segmentation:26+ somites, RNA in situ); (Segmentation:20-25 somites, RNA in situ); 2 more
- ccdc40: (Segmentation:26+ somites, RNA in situ); (Pharyngula:Prim-5, RNA in situ); 1 more
- stm: (Segmentation:14-19 somites, RNA in situ)
- tjp3: (Segmentation:14-19 somites, RNA in situ) PMID:17632043; (Segmentation:14-19 somites, RNA in situ); 4 more
- b4galt1: (Segmentation:20-25 somites, RNA in situ) PMID:16904099
- slc3a2b: (Segmentation:20-25 somites, RNA in situ); (Segmentation:26+ somites, RNA in situ); 1 more
- meis2b: (Pharyngula:Prim-5, RNA in situ) PMID:20108322
- olfm1a: (Pharyngula:Prim-5, RNA in situ); (Segmentation:26+ somites, RNA in situ); 1 more
- lgmn: (Segmentation:26+ somites, RNA in situ); (Pharyngula:Prim-5, RNA in situ); 2 more
- dlx4b (distal-less homeobox 4b): (Segmentation:14-19 somites, RNA in situ) PMID:21264220; (Segmentation:14-19 somites, RNA in situ); 6 more
- atp2b1a: (Segmentation:20-25 somites, RNA in situ); (Pharyngula:Prim-5, RNA in situ); 1 more
- ptprdb: (Pharyngula:Prim-5, RNA in situ) PMID:22326027
- rab40b: (Segmentation:20-25 somites, RNA in situ); (Pharyngula:Prim-5, RNA in situ); 1 more
- ift52: (Segmentation:14-19 somites, RNA in situ)
- necab1: (Pharyngula:Prim-5, RNA in situ); (Segmentation:26+ somites, RNA in situ); 1 more
- tp73 (tumor protein p73): (Pharyngula:Prim-5, RNA in situ) PMID:12859970
- gbgt1l4: (Segmentation:26+ somites, RNA in situ); (Segmentation:20-25 somites, RNA in situ); 1 more
- idh1: (Segmentation:14-19 somites, RNA in situ); (Segmentation:26+ somites, RNA in situ); 3 more
- mir200a: (Pharyngula:Prim-5, RNA in situ) PMID:21288128
- ctsf: (Segmentation:26+ somites, RNA in situ); (Segmentation:20-25 somites, RNA in situ); 1 more
- znrf1: (Segmentation:26+ somites, RNA in situ); (Segmentation:20-25 somites, RNA in situ); 1 more
- lhx2a: (Pharyngula:Prim-5, RNA in situ) PMID:19369545
- dbx1a: (Pharyngula:Prim-5, RNA in situ) PMID:25212830
- ell2: (Segmentation:14-19 somites, RNA in situ)
- atf5a: (Pharyngula:Prim-5, RNA in situ) PMID:35226401
- cyp26a1: (Segmentation:26+ somites, RNA in situ); (Pharyngula:Prim-5, RNA in situ); 1 more
- zfhx3b (zinc finger homeobox 3b): (Pharyngula:Prim-5, RNA in situ); (Segmentation:20-25 somites, RNA in situ); 1 more
- vamp8: (Pharyngula:Prim-5, RNA in situ); (Segmentation:20-25 somites, RNA in situ); 1 more
- fa2h (fatty acid 2-hydroxylase): (Segmentation:20-25 somites, RNA in situ); (Segmentation:14-19 somites, RNA in situ); 2 more
- mecom: (Segmentation:20-25 somites, RNA in situ) PMID:16574097; (Segmentation:14-19 somites, RNA in situ) PMID:16574097
- evla: (Segmentation:20-25 somites, RNA in situ); (Segmentation:26+ somites, RNA in situ); 1 more
- rab14: (Pharyngula:Prim-5, RNA in situ); (Segmentation:26+ somites, RNA in situ); 1 more
- im:7146844: (Segmentation:26+ somites, RNA in situ); (Segmentation:20-25 somites, RNA in situ); 1 more
- fgf8a: (Segmentation:20-25 somites, RNA in situ); (Pharyngula:Prim-5, RNA in situ) PMID:18280464; 3 more
- capsla: (Pharyngula:Prim-5, RNA in situ); (Segmentation:26+ somites, RNA in situ); 1 more
- entpd1: (Pharyngula:Prim-5, RNA in situ); (Segmentation:14-19 somites, RNA in situ); 2 more
- cfap52: (Pharyngula:Prim-5, RNA in situ) PMID:17394468
- nxnl2: (Segmentation:26+ somites, RNA in situ); (Pharyngula:Prim-5, RNA in situ); 1 more
- vsig10: (Segmentation:20-25 somites, RNA in situ); (Pharyngula:Prim-5, RNA in situ); 1 more
- scn1laa: (Segmentation:26+ somites, RNA in situ); (Segmentation:20-25 somites, RNA in situ); 1 more
- sgsm3: (Pharyngula:Prim-5, RNA in situ); (Segmentation:20-25 somites, RNA in situ); 1 more
- msi1a: (Segmentation:26+ somites, RNA in situ); (Pharyngula:Prim-5, RNA in situ); 1 more
- hrasa (HRas proto-oncogene, GTPase a): (Pharyngula:Prim-5, RNA in situ); (Segmentation:26+ somites, RNA in situ); 1 more
- il17rd: (Segmentation:26+ somites, RNA in situ); (Pharyngula:Prim-5, RNA in situ); 1 more
- serinc2: (Segmentation:20-25 somites, RNA in situ); (Pharyngula:Prim-5, RNA in situ); 1 more
- reep5: (Segmentation:26+ somites, RNA in situ); (Segmentation:20-25 somites, RNA in situ); 1 more
- pitx3: (Segmentation:20-25 somites, RNA in situ) PMID:15645439
- sb:cb878: (Pharyngula:Prim-5, RNA in situ); (Segmentation:26+ somites, RNA in situ); 1 more
- mpp7a: (Pharyngula:Prim-5, RNA in situ) PMID:10446262; (Segmentation:26+ somites, RNA in situ) PMID:10446262
- dnaaf1: (Segmentation:20-25 somites, RNA in situ) PMID:18385425
- ngfb: (Segmentation:26+ somites, RNA in situ); (Segmentation:20-25 somites, RNA in situ); 1 more
- esrp2: (Pharyngula:Prim-5, RNA in situ) PMID:29180615
- iqgap1 (IQ motif containing GTPase activating protein 1): (Pharyngula:Prim-5, RNA in situ) PMID:26286209
- map6a: (Segmentation:20-25 somites, RNA in situ); (Segmentation:26+ somites, RNA in situ); 1 more
- syt11a: (Pharyngula:Prim-5, RNA in situ); (Segmentation:20-25 somites, RNA in situ); 1 more
- runx1: (Segmentation:14-19 somites, RNA in situ) PMID:17567667; (Pharyngula:Prim-5, RNA in situ) PMID:17567667
- pde6d: (Pharyngula:Prim-5, RNA in situ); (Segmentation:20-25 somites, RNA in situ); 1 more
- gng13b: (Segmentation:26+ somites, RNA in situ); (Segmentation:20-25 somites, RNA in situ); 1 more
- fgfr1a: (Pharyngula:Prim-5, RNA in situ) PMID:19733072
- meis1b: (Pharyngula:Prim-5, RNA in situ) PMID:20108322
- gnao1a: (Pharyngula:Prim-5, RNA in situ); (Segmentation:20-25 somites, RNA in situ); 2 more
- selenot1a: (Pharyngula:Prim-5, RNA in situ); (Segmentation:26+ somites, RNA in situ); 1 more
- si:dkey-172h23.2: (Pharyngula:Prim-5, RNA in situ); (Segmentation:20-25 somites, RNA in situ); 1 more
- pgd: (Pharyngula:Prim-5, RNA in situ); (Segmentation:26+ somites, RNA in situ); 1 more
- rab6bb (RAB6B, member RAS oncogene family b): (Segmentation:20-25 somites, RNA in situ); (Segmentation:26+ somites, RNA in situ); 1 more
- grhl2a (grainyhead like transcription factor 2a): (Segmentation:10-13 somites, RNA in situ) PMID:19757382; (Pharyngula:Prim-5, RNA in situ) PMID:19757382
- elavl3: (Pharyngula:Prim-5, RNA in situ) PMID:16487754
- ppp1r15b: (Segmentation:20-25 somites, RNA in situ); (Pharyngula:Prim-5, RNA in situ); 1 more
- nudt9: (Segmentation:26+ somites, RNA in situ); (Pharyngula:Prim-5, RNA in situ); 2 more
- fgf24: (Segmentation:14-19 somites, RNA in situ)
- vwc2: (Pharyngula:Prim-5, RNA in situ) PMID:28448525
- cldn8.1: (Segmentation:26+ somites, RNA in situ); (Segmentation:20-25 somites, RNA in situ); 1 more
- map1aa: (Segmentation:26+ somites, RNA in situ); (Segmentation:20-25 somites, RNA in situ); 1 more
- sox3: (Segmentation:20-25 somites, RNA in situ) PMID:16408288; (Segmentation:10-13 somites, RNA in situ) PMID:16408288
- mxi1: (Segmentation:14-19 somites, RNA in situ)
- ip6k2b: (Segmentation:20-25 somites, RNA in situ); (Pharyngula:Prim-5, RNA in situ); 1 more
- s100z (S100 calcium binding protein Z): (Segmentation:20-25 somites, RNA in situ); (Segmentation:26+ somites, RNA in situ); 1 more
- slc39a14: (Segmentation:20-25 somites, RNA in situ); (Segmentation:26+ somites, RNA in situ); 1 more
- tfap2e: (Pharyngula:Prim-5, RNA in situ) PMID:20862309
- mid1ip1b: (Pharyngula:Prim-5, RNA in situ); (Segmentation:26+ somites, RNA in situ); 1 more
- cdc25d: (Pharyngula:Prim-5, RNA in situ) PMID:17969147
- col18a1a: (Segmentation:26+ somites, RNA in situ); (Segmentation:20-25 somites, RNA in situ); 1 more
- im:7153388: (Segmentation:20-25 somites, RNA in situ); (Pharyngula:Prim-5, RNA in situ); 1 more
- sb:cb1042: (Segmentation:20-25 somites, RNA in situ); (Segmentation:26+ somites, RNA in situ); 1 more
- inafm2: (Pharyngula:Prim-25, RNA in situ) PMID:41650465; (Pharyngula:Prim-5, RNA in situ) PMID:41650465; 1 more
- elovl1b: (Segmentation:26+ somites, RNA in situ); (Pharyngula:Prim-5, RNA in situ); 1 more
- fthl27: (Segmentation:20-25 somites, RNA in situ); (Segmentation:26+ somites, RNA in situ); 1 more
- calb2a: (Pharyngula:Prim-5, RNA in situ); (Segmentation:20-25 somites, RNA in situ); 1 more
- sb:cb234: (Segmentation:26+ somites, RNA in situ); (Pharyngula:Prim-5, RNA in situ); 1 more
- dnajb13 (DnaJ heat shock protein family (Hsp40) member B13): (Pharyngula:Prim-5, RNA in situ); (Segmentation:26+ somites, RNA in situ); 1 more
- btg1 (BTG anti-proliferation factor 1): (Segmentation:14-19 somites, RNA in situ)
- eif4ebp3l: (Segmentation:14-19 somites, RNA in situ)
- st8sia5: (Pharyngula:Prim-5, RNA in situ) PMID:18642128
- fut9b.1: (Pharyngula:Prim-5, RNA in situ); (Segmentation:20-25 somites, RNA in situ); 1 more
- anxa11b: (Segmentation:26+ somites, RNA in situ); (Segmentation:20-25 somites, RNA in situ); 1 more
- quob: (Segmentation:20-25 somites, RNA in situ); (Pharyngula:Prim-5, RNA in situ); 1 more
- ar: (Pharyngula:Prim-5, RNA in situ) PMID:18816841
- si:dkey-56m19.5: (Segmentation:14-19 somites, RNA in situ)
- txnb: (Segmentation:20-25 somites, RNA in situ); (Pharyngula:Prim-5, RNA in situ); 1 more
- atp1b1a: (Pharyngula:Prim-5, RNA in situ); (Segmentation:26+ somites, RNA in situ); 2 more
- flot1b: (Segmentation:26+ somites, RNA in situ); (Pharyngula:Prim-5, RNA in situ); 1 more
- dmbx1b: (Segmentation:14-19 somites, RNA in situ); (Segmentation:26+ somites, RNA in situ); 2 more
- prss60.2: (Segmentation:20-25 somites, RNA in situ); (Segmentation:26+ somites, RNA in situ); 1 more
- cetn4: (Segmentation:14-19 somites, RNA in situ)
- im:7149055: (Segmentation:20-25 somites, RNA in situ); (Segmentation:26+ somites, RNA in situ); 1 more
- cadpsa: (Pharyngula:Prim-5, RNA in situ); (Segmentation:20-25 somites, RNA in situ); 1 more
- dnajc5aa: (Segmentation:26+ somites, RNA in situ); (Segmentation:20-25 somites, RNA in situ); 1 more
- paqr5a: (Segmentation:20-25 somites, RNA in situ); (Segmentation:26+ somites, RNA in situ); 1 more
- dpysl3: (Pharyngula:Prim-5, RNA in situ) PMID:15922676
- mafaa: (Pharyngula:Prim-5, RNA in situ); (Segmentation:20-25 somites, RNA in situ); 1 more
- gpr158a (G protein-coupled receptor 158a): (Segmentation:20-25 somites, RNA in situ); (Pharyngula:Prim-5, RNA in situ); 1 more
- ap1s3b: (Segmentation:26+ somites, RNA in situ); (Pharyngula:Prim-5, RNA in situ); 1 more
- cdr2l: (Segmentation:20-25 somites, RNA in situ); (Segmentation:26+ somites, RNA in situ); 1 more
- ap1s1: (Segmentation:26+ somites, RNA in situ); (Pharyngula:Prim-5, RNA in situ); 1 more
- sb:cb1050: (Segmentation:20-25 somites, RNA in situ); (Pharyngula:Prim-5, RNA in situ); 1 more
- lrrc3b: (Segmentation:26+ somites, RNA in situ); (Pharyngula:Prim-5, RNA in situ); 1 more
- twist1a: (Segmentation:10-13 somites, RNA in situ) PMID:17685477
- pvalb5: (Segmentation:26+ somites, RNA in situ); (Pharyngula:Prim-5, RNA in situ); 1 more
- aplp2 (amyloid beta precursor like protein 2): (Pharyngula:Prim-5, RNA in situ) PMID:34958801
- ctps1a: (Segmentation:20-25 somites, RNA in situ); (Segmentation:26+ somites, RNA in situ); 1 more
- cd34: (Pharyngula:Prim-5, RNA in situ); (Segmentation:26+ somites, RNA in situ); 1 more
- nptnb: (Segmentation:20-25 somites, RNA in situ); (Segmentation:26+ somites, RNA in situ); 1 more
- eml2: (Segmentation:14-19 somites, RNA in situ); (Segmentation:20-25 somites, RNA in situ); 2 more
- col14a1a: (Segmentation:20-25 somites, RNA in situ); (Pharyngula:Prim-5, RNA in situ) PMID:23325806; 3 more
- mef2aa: (Segmentation:20-25 somites, RNA in situ); (Pharyngula:Prim-5, RNA in situ); 1 more
- malb: (Pharyngula:Prim-5, RNA in situ); (Segmentation:20-25 somites, RNA in situ); 1 more
- anxa5b (annexin A5b): (Segmentation:20-25 somites, RNA in situ); (Segmentation:26+ somites, RNA in situ); 2 more
- selenow1: (Pharyngula:Prim-5, RNA in situ); (Segmentation:20-25 somites, RNA in situ); 1 more
- strbp: (Segmentation:20-25 somites, RNA in situ); (Segmentation:14-19 somites, RNA in situ); 2 more
- efhc2: (Pharyngula:Prim-5, RNA in situ) PMID:30349665
- ripk4: (Segmentation:14-19 somites, RNA in situ); (Segmentation:20-25 somites, RNA in situ); 2 more
- ppargc1a: (Segmentation:20-25 somites, RNA in situ); (Pharyngula:Prim-5, RNA in situ) PMID:33176142; 2 more
- bdnf: (Segmentation:20-25 somites, RNA in situ); (Pharyngula:Prim-5, RNA in situ); 1 more
- negr1: (Pharyngula:Prim-5, RNA in situ) PMID:38540422
- rprma: (Pharyngula:Prim-5, RNA in situ) PMID:29636669
- inab: (Segmentation:14-19 somites, RNA in situ); (Pharyngula:Prim-5, RNA in situ); 2 more
- pir (pirin): (Pharyngula:Prim-5, RNA in situ); (Segmentation:20-25 somites, RNA in situ); 1 more
- ndst3: (Pharyngula:Prim-5, RNA in situ) PMID:25767878
- gapdhs: (Segmentation:20-25 somites, RNA in situ); (Pharyngula:Prim-5, RNA in situ); 1 more
- glula (glutamate-ammonia ligase (glutamine synthase) a): (Pharyngula:Prim-5, RNA in situ); (Segmentation:20-25 somites, RNA in situ); 1 more
- anxa11a: (Pharyngula:Prim-5, RNA in situ); (Segmentation:26+ somites, RNA in situ); 1 more
- tgfb1a: (Segmentation:14-19 somites, RNA in situ); (Segmentation:26+ somites, RNA in situ); 2 more
- fyna: (Segmentation:20-25 somites, RNA in situ); (Pharyngula:Prim-5, RNA in situ); 1 more
- fuca2: (Segmentation:26+ somites, RNA in situ); (Segmentation:20-25 somites, RNA in situ); 1 more
- map1lc3a: (Pharyngula:Prim-5, RNA in situ); (Segmentation:26+ somites, RNA in situ); 1 more
- cfap298: (Segmentation:20-25 somites, RNA in situ); (Pharyngula:Prim-5, RNA in situ); 1 more
- ephb4a: (Pharyngula:Prim-5, RNA in situ); (Segmentation:26+ somites, RNA in situ); 1 more
- prdm16 (PR domain containing 16): (Pharyngula:Prim-5, RNA in situ) PMID:18231586
- ahcyl1 (adenosylhomocysteinase like 1): (Pharyngula:Prim-5, RNA in situ); (Segmentation:20-25 somites, RNA in situ); 1 more
- adcyap1b: (Segmentation:20-25 somites, RNA in situ); (Segmentation:14-19 somites, RNA in situ); 2 more
- mir141: (Pharyngula:Prim-5, RNA in situ) PMID:18184563
- dpysl2b: (Pharyngula:Prim-5, RNA in situ) PMID:15922676
- sb:cb951: (Segmentation:26+ somites, RNA in situ); (Pharyngula:Prim-5, RNA in situ); 1 more
- sb:cb122: (Segmentation:20-25 somites, RNA in situ); (Pharyngula:Prim-5, RNA in situ); 1 more
- padi2: (Segmentation:14-19 somites, RNA in situ)
- si:dkey-239d21.1: (Pharyngula:Prim-5, RNA in situ); (Segmentation:20-25 somites, RNA in situ); 1 more
- dlx3b: (Segmentation:26+ somites, RNA in situ); (Segmentation:14-19 somites, RNA in situ) PMID:21264220; 13 more
- ftr83: (Segmentation:20-25 somites, RNA in situ); (Segmentation:26+ somites, RNA in situ); 1 more
- fryb: (Segmentation:14-19 somites, RNA in situ); (Segmentation:26+ somites, RNA in situ); 2 more
- dlg4b: (Segmentation:26+ somites, immunohistochemistry) PMID:15660367
- hes1: (Segmentation:20-25 somites, RNA in situ); (Segmentation:26+ somites, RNA in situ); 1 more
- abca5: (Segmentation:20-25 somites, RNA in situ); (Pharyngula:Prim-5, RNA in situ); 1 more
- zgc:109913: (Pharyngula:Prim-5, RNA in situ); (Segmentation:26+ somites, RNA in situ); 1 more
- serpine2: (Segmentation:26+ somites, RNA in situ); (Pharyngula:Prim-5, RNA in situ); 1 more
- st8sia3: (Pharyngula:Prim-5, RNA in situ) PMID:18642128
- casp9: (Pharyngula:Prim-5, RNA in situ) PMID:29791492
- ift122: (Segmentation:20-25 somites, RNA in situ); (Segmentation:26+ somites, RNA in situ); 1 more
- srrm4: (Segmentation:26+ somites, RNA in situ); (Segmentation:14-19 somites, RNA in situ); 2 more
- calb2b: (Pharyngula:Prim-5, RNA in situ) PMID:28396290
- dhrs3b: (Segmentation:14-19 somites, RNA in situ)
- scg5: (Segmentation:20-25 somites, RNA in situ); (Segmentation:26+ somites, RNA in situ); 1 more
- katnal1: (Segmentation:20-25 somites, RNA in situ); (Segmentation:26+ somites, RNA in situ); 2 more
- dlx5a: (Segmentation:20-25 somites, RNA in situ); (Pharyngula:Prim-5, RNA in situ); 2 more
- appl1: (Pharyngula:Prim-5, RNA in situ) PMID:18455989
- lye: (Pharyngula:Prim-5, RNA in situ) PMID:22415300
- im:6911434: (Segmentation:26+ somites, RNA in situ); (Segmentation:20-25 somites, RNA in situ); 1 more
- rp2: (Pharyngula:Prim-5, RNA in situ) PMID:20729296
- tiparp: (Segmentation:26+ somites, RNA in situ); (Segmentation:14-19 somites, RNA in situ); 2 more
- arnt2: (Pharyngula:Prim-5, RNA in situ) PMID:12151636
- oclnb: (Segmentation:20-25 somites, RNA in situ); (Segmentation:26+ somites, RNA in situ); 1 more
- smox: (Pharyngula:Prim-5, RNA in situ); (Segmentation:26+ somites, RNA in situ); 1 more
- mllt3: (Segmentation:26+ somites, RNA in situ); (Segmentation:20-25 somites, RNA in situ); 2 more
- epcam: (Pharyngula:Prim-5, RNA in situ) PMID:16552761; (Pharyngula:Prim-5, RNA in situ); 5 more
- celsr3: (Segmentation:26+ somites, RNA in situ) PMID:35213071; (Pharyngula:Prim-5, RNA in situ) PMID:35213071
- dzip1l: (Pharyngula:Prim-5, RNA in situ) PMID:28530676; (Segmentation:20-25 somites, RNA in situ) PMID:28530676
- celsr1a: (Pharyngula:Prim-5, RNA in situ) PMID:35213071
- robo3: (Segmentation:20-25 somites, RNA in situ); (Pharyngula:Prim-5, RNA in situ); 1 more
- slc44a4: (Segmentation:26+ somites, RNA in situ); (Segmentation:20-25 somites, RNA in situ); 1 more
- scinla: (Pharyngula:Prim-5, RNA in situ) PMID:19681161
- ptp4a3a: (Segmentation:26+ somites, RNA in situ); (Segmentation:20-25 somites, RNA in situ); 1 more
- sb:cb743: (Pharyngula:Prim-5, RNA in situ); (Segmentation:20-25 somites, RNA in situ); 1 more
- ak7b: (Pharyngula:Prim-5, RNA in situ); (Segmentation:26+ somites, RNA in situ); 1 more
- cxcr4b: (Segmentation:10-13 somites, RNA in situ) PMID:17537794; (Pharyngula:Prim-15, RNA in situ) PMID:11731248; 14 more
- bmp4: (Pharyngula:Prim-5, RNA in situ) PMID:9076679; (Pharyngula:Prim-5, RNA in situ); 3 more
- pvalb8: (Pharyngula:Prim-5, RNA in situ); (Segmentation:20-25 somites, RNA in situ); 1 more
- zgc:92380 (zgc:92380): (Segmentation:26+ somites, RNA in situ); (Pharyngula:Prim-5, RNA in situ); 1 more
- ptmaa (prothymosin alpha a): (Pharyngula:Prim-5, RNA in situ) PMID:18351673; (Segmentation:20-25 somites, RNA in situ) PMID:18351673
- acsbg2: (Segmentation:20-25 somites, RNA in situ); (Pharyngula:Prim-5, RNA in situ); 1 more
- tbx2a: (Pharyngula:Prim-5, RNA in situ) PMID:24130849
- col12a1a: (Pharyngula:Prim-5, immunohistochemistry) PMID:18983916
- pdia8: (Segmentation:20-25 somites, RNA in situ); (Segmentation:26+ somites, RNA in situ); 1 more
- lamb2l: (Pharyngula:Prim-5, RNA in situ) PMID:19736328
- nfe2l2a: (Pharyngula:Prim-5, RNA in situ) PMID:22046393
- cby1: (Pharyngula:Prim-5, RNA in situ) PMID:33131181
- flrt1b: (Segmentation:20-25 somites, RNA in situ); (Segmentation:26+ somites, RNA in situ); 1 more
- cpeb4a: (Segmentation:26+ somites, RNA in situ); (Segmentation:20-25 somites, RNA in situ); 1 more
- dpysl4: (Pharyngula:Prim-5, RNA in situ) PMID:15922676
- sp8b: (Segmentation:20-25 somites, RNA in situ); (Segmentation:26+ somites, RNA in situ); 1 more
- txnipa: (Segmentation:26+ somites, RNA in situ); (Segmentation:14-19 somites, RNA in situ); 2 more
- cldnb: (Segmentation:20-25 somites, RNA in situ); (Pharyngula:Prim-5, RNA in situ); 2 more
- slc17a6b: (Pharyngula:Prim-5, RNA in situ); (Segmentation:26+ somites, RNA in situ); 1 more
- myo1eb: (Pharyngula:Prim-5, RNA in situ); (Segmentation:26+ somites, RNA in situ); 1 more
- jag2b: (Segmentation:14-19 somites, RNA in situ) PMID:15830385
- myo5b: (Segmentation:26+ somites, RNA in situ); (Segmentation:14-19 somites, RNA in situ); 2 more
- dmrta2: (Segmentation:14-19 somites, RNA in situ) PMID:22023386; (Segmentation:20-25 somites, RNA in situ) PMID:22023386
- ndrg3b: (Segmentation:20-25 somites, RNA in situ); (Pharyngula:Prim-5, RNA in situ); 1 more

Further genes annotated to more specific terms (12):
- adgrg6 (adhesion G protein-coupled receptor G6)
- boc (BOC cell adhesion associated, oncogene regulated)
- chrna2a (cholinergic receptor nicotinic alpha 2a subunit)
- f11r.2 (F11 receptor, tandem duplicate 2)
- hs3st1l2 (heparan sulfate (glucosamine) 3-O-sulfotransferase 1-like 2)
- mef2d (myocyte enhancer factor 2d)
- otx2b (orthodenticle homeobox 2b)
- pgk1 (phosphoglycerate kinase 1)
- rltgr (RAMP-like triterpene glycoside receptor)
- spint1b (serine peptidase inhibitor, Kunitz type 1 b)
- spint2 (serine peptidase inhibitor, Kunitz type, 2)
- st14a (ST14 transmembrane serine protease matriptase a)

Structure: olfactory placode
Neurogenic placode that gives rise to the olfactory neurons that which convey odor information to the CNS.
Identifier: ZFA:0000048
Synonyms: olfactory placodes
Parent terms: is a neurogenic placode; part of olfactory system
Child terms with annotated genes: primitive olfactory epithelium (28)
